Fed-up feelings 1960
Homo sapiens, Enrichr library UK Biobank GWAS v1

Set type: genes mapped to variants associated with a trait
Resource: https://www.ukbiobank.ac.uk/tag/gwas/

Genes (50):
- ARFGAP2 (ARF GTPase activating protein 2)
- ARHGAP15 (Rho GTPase activating protein 15)
- BLK (BLK proto-oncogene, Src family tyrosine kinase)
- BLTP1 (bridge-like lipid transfer protein family member 1)
- CADM2 (cell adhesion molecule 2)
- CELF2 (CUGBP Elav-like family member 2)
- CELF4 (CUGBP Elav-like family member 4)
- COP1 (COP1 E3 ubiquitin ligase)
- CPEB4 (cytoplasmic polyadenylation element binding protein 4)
- CRHR1 (corticotropin releasing hormone receptor 1)
- CTTNBP2 (cortactin binding protein 2)
- DAG1 (dystroglycan 1)
- DCC (DCC netrin 1 receptor)
- DLST (dihydrolipoamide S-succinyltransferase)
- DPY19L3 (dpy-19 like C-mannosyltransferase 3)
- DRD2 (dopamine receptor D2)
- ERBB4 (erb-b2 receptor tyrosine kinase 4)
- EXD2 (exonuclease 3'-5' domain containing 2)
- GBE1 (1,4-alpha-glucan branching enzyme 1)
- GNG12 (G protein subunit gamma 12)
- HCN1 (hyperpolarization activated cyclic nucleotide gated potassium channel 1)
- HS6ST2 (heparan sulfate 6-O-sulfotransferase 2)
- IL21 (interleukin 21)
- KANSL1 (KAT8 regulatory NSL complex subunit 1)
- KLHL1 (kelch like family member 1)
- KLHL29 (kelch like family member 29)
- LINC02899 (long independently transcribed non-coding RNA 2899)
- LINGO1 (leucine rich repeat and Ig domain containing 1)
- LRRC37A (leucine rich repeat containing 37A)
- MAPT (microtubule associated protein tau)
- MFHAS1 (multifunctional ROCO family signaling regulator 1)
- MON1B (MON1 vesicular trafficking associated B)
- MSRA (methionine sulfoxide reductase A)
- NCK1 (NCK adaptor protein 1)
- NSF (N-ethylmaleimide sensitive factor, vesicle fusing ATPase)
- OR4A5 (olfactory receptor family 4 subfamily A member 5)
- OR4C12 (olfactory receptor family 4 subfamily C member 12)
- OR4C46 (olfactory receptor family 4 subfamily C member 46)
- PCDH9 (protocadherin 9)
- PGPEP1 (pyroglutamyl-peptidase I)
- PROX2 (prospero homeobox 2)
- PRR20A (proline rich 20A)
- SORCS3 (sortilin related VPS10 domain containing receptor 3)
- STAG1 (STAG1 cohesin complex component)
- TBC1D22A (TBC1 domain family member 22A)
- TCF4 (transcription factor 4)
- TRIM48 (tripartite motif containing 48)
- VWC2L (von Willebrand factor C domain containing 2 like)
- WNT3 (Wnt family member 3)
- XKR6 (XK related 6)
